Phenotype: increased duration of horsetail movement
Species: Schizosaccharomyces pombe
Database: PomBase single-locus phenotype annotations
Description: A cellular process phenotype in which the duration of horsetail movement is longer than normal. Horsetail movement is the oscillatory movement of the nucleus that takes place during meiotic prophase I.
Identifier: FYPO:0004966
Synonyms: increased duration of dynein-driven meiotic oscillatory nuclear movement; increased duration of horsetail nuclear movement; prolonged horsetail movement
Parent terms: is a abnormal horsetail movement

Genes whose perturbation gives this phenotype (5):
- iss10 (protein Iss10): pir1-SD (amino_acid_mutation, Not assayed or wild type, transcript expression level) PMID:33574613
- ddb1 (protein Ddb1): ddb1delta (deletion, microscopy) PMID:25492408
- cdc22 (ribonucleoside reductase large subunit Cdc22): cdc22-M45 (unknown, Not assayed or wild type, microscopy) PMID:25492408
- csn1 (COP9/signalosome complex subunit Csn1): csn1-E46 (partial_amino_acid_deletion, Not assayed or wild type, microscopy) PMID:25492408; csn1delta (deletion, microscopy) PMID:25492408
- mei4 (DNA-binding forkhead transcription factor, meiotic Mei4): mei4delta (deletion, microscopy) PMID:25492408
